endoplasmic reticulum tubular network membrane
Bos taurus, Gene Ontology annotations

The membrane of the endoplasmic reticulum tubular network.

Identifier: GO:0098826
Parent terms: is a endoplasmic reticulum membrane; part of endoplasmic reticulum tubular network
Aspect: cellular component
Evidence codes: IEA electronic annotation; ISS sequence or structural similarity

Genes annotated directly (1):
- ATL1 (atlastin GTPase 1): is active in, ISS; IEA

Genes annotated directly: located in, IEA (4):
ATL2, ATL3, LNPK, RTN4
